Organism: Escherichia coli K-12
Source: Gene Ontology annotations
Aspect: molecular function
Evidence codes: IBA biological aspect of ancestor; IDA direct assay

Genes annotated directly (1):
- fieF (Zn(2(+))/Fe(2(+))/Cd(2(+)) exporter): enables, IDA PMID:15549269; IBA

GO term: zinc efflux antiporter activity
Enables the transfer of a zinc ion or zinc ions from the inside of the cell to the outside of the cell across a membrane according to the reaction H+(out) + Zn2+(in) = H+(in) + Zn2+(out). The activity is driven by proton motive force.
Identifier: GO:0015341
Parent terms: is a zinc:proton antiporter activity
